Curated Gene Ontology annotations of one organism
Evidence codes: EXP inferred from experiment; IDA direct assay; IEP expression pattern; ISS sequence or structural similarity

calcium ion binding (molecular function, GO:0005509)
- A8B479 (Peroxygenase): enables, ISS

heme binding (molecular function, GO:0020037)
- A8B479: enables, ISS

plant seed peroxygenase activity (molecular function, GO:1990137)
- A8B479: enables, ISS

protein homodimerization activity (molecular function, GO:0042803)
- A8B479: enables, ISS

anther development (biological process, GO:0048653)
- A6MGW7 (Oleosin): involved in, IEP PMID:17468126

negative regulation of lipid storage (biological process, GO:0010888)
- A8B479: involved in, ISS

pollen maturation (biological process, GO:0010152)
- A6MGW7: involved in, IEP PMID:17468126

lipid droplet (cellular component, GO:0005811)
- A6MGW7: located in, EXP PMID:17468126
- A8B479: located in, EXP PMID:18632804

monolayer-surrounded lipid storage body (cellular component, GO:0012511)
- A6MGW7: located in, IDA PMID:17468126
- A8B479: located in, IDA PMID:18632804

Organism: Lilium longiflorum
